amino acid transmembrane transporter activity
Candida albicans SC5314, Gene Ontology annotations

Enables the transfer of amino acids from one side of a membrane to the other. Amino acids are organic molecules that contain an amino group and a carboxyl group.

Identifier: GO:0015171
Synonyms: amino acid permease activity
Parent terms: is a transmembrane transporter activity
Child terms with annotated genes: amino acid:monoatomic cation symporter activity (1); acidic amino acid transmembrane transporter activity (4); basic amino acid transmembrane transporter activity (13); neutral L-amino acid transmembrane transporter activity (8); L-amino acid transmembrane transporter activity (23); gamma-aminobutyric acid transmembrane transporter activity (9)
Aspect: molecular function
Evidence codes: IBA biological aspect of ancestor; IDA direct assay

Genes annotated directly (6):
- GAP5 (Gap5p): enables, IDA PMID:21764911; IBA
- GAP6 (Gap6p): enables, IDA PMID:21764911; IBA
- GAP4 (Gap4p): enables, IDA PMID:21764911; IBA
- HIP1 (Hip1p): enables, IDA PMID:21764911; IBA
- GAP2 (amino acid permease): enables, IDA PMID:21764911; IBA
- GAP1 (Gap1p): enables, IDA PMID:21764911; IBA

Genes annotated directly: enables, IBA (17):
CAN1, CAALFM_C113130CA, SSY1, GNP3, CAN3, GNP1, PUT4, CAN2, AGP2, CAALFM_C106000WA, AGP3, LYP1, AAP1, DIP5, ALP1, GNP2, CAALFM_C700630CA

Further genes annotated to more specific terms (35):
- HNM4 (Hnm4p)
- CAALFM_C503470CA (uncharacterized protein)
- TPO5 (Tpo5p)
- CAALFM_C200550WA (uncharacterized protein)
- CAALFM_C303690WA (uncharacterized protein)
- CAALFM_C202790CA (uncharacterized protein)
- BIO5
- YMC1 (organic acid transporter)
- CAALFM_C404990CA (uncharacterized protein)
- CAALFM_CR04920WA (uncharacterized protein)
- CAALFM_C700230WA (uncharacterized protein)
- CAALFM_C604110WA (aspartate/glutamate transporter)
- AVT4 (Avt4p)
- YMC2 (Ymc2p)
- CAALFM_C100580WA (uncharacterized protein)
- CAALFM_C209870WA (uncharacterized protein)
- CAALFM_CR05480WA (mitochondrial 2-oxodicarboxylate carrier)
- AGC1 (amino acid transporter)
- UGA4 (Uga4p)
- CAALFM_C501470CA (uncharacterized protein)
- CAALFM_C303230CA (uncharacterized protein)
- MUP1 (Mup1p)
- GPT1 (Gpt1p)
- CAALFM_C402080WA (uncharacterized protein)
- CAALFM_C302870CA (uncharacterized protein)
- AVT7 (Avt7p)
- AVT1 (Avt1p)
- UGA6 (Uga6p)
- CAALFM_CR04610CA (uncharacterized protein)
- CAALFM_CR04760CA (uncharacterized protein)
- CAALFM_C307670WA (uncharacterized protein)
- CAALFM_C403700WA (uncharacterized protein)
- HNM1 (Hnm1p)
- CAALFM_C305460WA (uncharacterized protein)
- CAALFM_C305900WA (cationic amino acid transporter)
